Organism: Homo sapiens
Source: Enrichr library UK Biobank GWAS v1
Set type: genes mapped to variants associated with a trait
Resource: https://www.ukbiobank.ac.uk/tag/gwas/

Genes (11):
ATP6V0D1, CLINT1, CMTM1, CNKSR2, COL12A1, EPHA7, FOXG1, MYO1H, RPS6KA3, SERPINB8, SYT1

Set: Vitamin E intake 100025 raw
